# spermathecal duct

Organism: Drosophila melanogaster
Source: Alliance of Genome Resources curated wild-type expression

Duct connecting the capsule of the spermatheca to the uterus (McQueen et al., 2022). It opens into the uterine posterodorsal pouch, just posterior to the opening of the oviduct and close to the openings of the female accessory gland ducts (McQueen et al., 2022).

Genes expressed here (2):
- PDZ-GEF (PDZ domain-containing guanine nucleotide exchange factor): (adult stage, immunohistochemistry) PMID:16573734
- yin (yin): (adult stage, western) PMID:9730971; (adult stage, northern) PMID:9730971

Identifier: FBbt:00004923
Synonyms: spermathecal stalk; spermathecum stalk
Parent terms: is a epithelial tube; is a female-specific anatomical entity; part of spermatheca
